# GOBP_MITOCHONDRIAL_DNA_METABOLIC_PROCESS

Organism: Homo sapiens
Source: MSigDB 2026.2.Hs, GO biological process

mitochondrial DNA metabolic process

Members (18):
- DNA2 (DNA replication helicase/nuclease 2)
- ENDOG (endonuclease G)
- LIG3 (DNA ligase 3)
- METTL4 (methyltransferase 4, N6-adenosine)
- MGME1 (mitochondrial genome maintenance exonuclease 1)
- NEURL4 (neuralized E3 ubiquitin protein ligase 4)
- PARP1 (poly(ADP-ribose) polymerase 1)
- POLG (DNA polymerase gamma, catalytic subunit)
- POLG2 (DNA polymerase gamma 2, accessory subunit)
- POLRMT (RNA polymerase mitochondrial)
- PRIMPOL (primase and DNA directed polymerase)
- RNASEH1 (ribonuclease H1)
- RRM1 (ribonucleotide reductase catalytic subunit M1)
- RRM2B (ribonucleotide reductase regulatory TP53 inducible subunit M2B)
- SSBP1 (single stranded DNA binding protein 1)
- STOX1 (storkhead box 1)
- TOP3A (DNA topoisomerase III alpha)
- TWNK (twinkle mtDNA helicase)

Exact source: GO:0032042
